# GTPase binding

Organism: Mus musculus
Source: Gene Ontology annotations
Aspect: molecular function
Evidence codes: IBA biological aspect of ancestor; IEA electronic annotation; IPI physical interaction; ISO sequence orthology

Binding to a GTPase, any enzyme that catalyzes the hydrolysis of GTP.

Genes annotated directly (5):
- Rabac1 (Rab acceptor 1 (prenylated)): enables, ISO; IEA
- Radil (Ras association and DIL domains): enables, IBA
- Pou4f1 (POU domain, class 4, transcription factor 1): enables, IPI with Rit2 PMID:12934100
- Preb (prolactin regulatory element binding): enables, IPI with Sar1b PMID:11422940
- Rasip1 (Ras interacting protein 1): enables, IBA; IEA; ISO

Genes annotated directly: enables, ISO (20):
- Pqbp1 (polyglutamine binding protein 1)
- Eno1 (enolase 1, alpha non-neuron)
- Bin1 (bridging integrator 1)
- Hdac3 (histone deacetylase 3)
- Sh3gl1 (SH3-domain GRB2-like 1)
- Clta (clathrin light chain A)
- Pak3 (p21 (RAC1) activated kinase 3)
- Mff (mitochondrial fission factor)
- Aimp1 (aminoacyl tRNA synthetase complex-interacting multifunctional protein 1)
- Plk2 (polo like kinase 2)
- Flna (filamin, alpha)
- Ulk1 (unc-51 like kinase 1)
- Ppp1r9a (protein phosphatase 1, regulatory subunit 9A)
- Rab3ip (RAB3A interacting protein)
- Mfn2 (mitofusin 2)
- Grip1 (glutamate receptor interacting protein 1)
- Ptprn (protein tyrosine phosphatase receptor type N)
- Lcp1 (lymphocyte cytosolic protein 1)
- Bcl2l1 (BCL2-like 1)
- Fnbp1l (formin binding protein 1-like)

Genes annotated directly: enables, IEA; ISO (22):
- Ambra1 (autophagy/beclin 1 regulator 1)
- Arhgap19 (Rho GTPase activating protein 19)
- Atg14 (autophagy related 14)
- Atg16l1 (autophagy related 16 like 1)
- Becn1 (beclin 1, autophagy related)
- Bnip3 (BCL2/adenovirus E1B interacting protein 3)
- Eprs1 (glutamyl-prolyl-tRNA synthetase 1)
- Gnb1 (guanine nucleotide binding protein (G protein), beta 1)
- Gnb2 (guanine nucleotide binding protein (G protein), beta 2)
- Gnb3 (guanine nucleotide binding protein (G protein), beta 3)
- Golga4 (golgin A4)
- Hsp90aa1 (heat shock protein 90, alpha (cytosolic), class A member 1)
- Iars1 (isoleucyl-tRNA synthetase 1)
- Lamtor1 (late endosomal/lysosomal adaptor, MAPK and MTOR activator 1)
- Marchf5 (membrane associated ring-CH-type finger 5)
- Rasa1 (RAS p21 protein activator 1)
- Rragb (Ras-related GTP binding B)
- Rragc (Ras-related GTP binding C)
- Rragd (Ras-related GTP binding D)
- Sptbn1 (spectrin beta, non-erythrocytic 1)
- Stoml2 (stomatin (Epb7.2)-like 2)
- Ybx1 (Y box protein 1)

Further genes annotated to more specific terms (295):
Rin1, Rab11fip5, Ipo4, Pot1b, Odf2, Pex5, Rasgrf1, Dnm1l, Rilpl2, Rab8a, Plekhg2, Iqgap1, Dock4, Dennd1a, Rgl3, Brk1, Diaph2, Myo9b, Afdn, Fgd1, Daam2, Rin3, Rims2, Ipo8, Ric1,
Ncf2, Dgki, Sgsm3, Vps9d1, Yipf1, Strn3, Dock2, Ipo9, Sike1, Ocrl, Farp1, Dock11, Cyria, Rock1, Rtkn, Pkn3, Cdc42se1, Dock5, Erc1, Xpo4, Cdkl5, Rangap1, Cyfip2, Xpo1, Mtss2,
Tamalin, Git2, Lztr1, Sgsm1, Rbsn, Map3k11, Rinl, Arhgef7, Plekhg1, Nup153, Exph5, Kctd13, Pak1, Ipo13, Sytl5, Ndrg1, Bicd2, Gapvd1, Evi5, Usp6nl, Rin2, Kif16b, Appl2, Ranbp17, Kpnb1,
Exoc5, Lsm2, Ipo7, Vps39, Plekha8, Rabggta, Usp33, Sgsm2, Xpo6, Rabgap1l, Dennd1c, Rptor, Chm, Xpo5, Arhgef2, Cdc42ep5, Iqgap3, Tbc1d13, Bicd1, Picalm, Rab11fip4, Tbc1d20, Dvl2, Cdc42ep1, Dvl1,
Diaph3, Dvl3, Dennd5b, Fmnl3, Rabggtb, Arhgap44, Rab11fip2, Exoc8, Rab11fip1, Atp7a, Rasgrp3, Rab3gap1, Braf, Was, Sytl4, Tmem127, Abi2, Drc4, Pkn1, Bicdl2, Sod1, Vcl, Mapkap1, Rcc1, Errfi1,
Rhobtb3, Cyfip1, Dennd5a, Tsc2, Akap13, C9orf72, Dock9, Als2cl, Cdc42ep3, Ipo5, Gm14137, Arhgdia, Pex5l, Dennd1b, Rims3, Llgl1, Ranbp2, Myo5b, Cdc42ep4, Tnpo1, Arhgap1, Unc13d, Ccdc186, Atp6ap1, Map2k1,
Rilp, Cdc42ep2, Ankfy1, Diaph1, Tnpo2, Iqgap2, Cdc42se2, Rassf1, Birc5, Git1, Wasf1, Pfn1, Gga3, Hps6, Myo5a, Rilpl1, Prkaca, Mical1, Xpo7, Golga5, Ngfr, Rab3gap2, Dock1, Micall2, Cav1,
Ipo11, Abca1, Tbc1d7, Noxa1, Ppp6r1, Gga2, Dock3, Yipf2, Rims1, Plce1, Srgap1, Kif3b, Mtmr7, Nox1, Dennd10, Evi5l, Hace1, Ehd1, Pard6a, Dapk3, Rab7, Gdi2, Itpka, Kif3a, Cib1,
Whamm, Ap3m1, Net1, Ranbp9, Rab34, Arhgdib, Gria1, Ehbp1, Kntc1, Mycbp2, Rusc2, Tnfaip1, Dmxl2, Tnpo3, Ift20, Plekhg3, Hps4, Sh3bp4, Gdi1, Dock10, Exoc2, Rgp1, Rangrf, Raf1, Cyrib,
Ap1g1, Stx4a, Als2, Dock7, Rph3a, Bicdl1, Rapgef4, Ralbp1, Prkch, Ranbp10, Rph3al, Rac1, Chml, Rab11fip3, Gga1, Rnf152, Xpot, Rap1a, Ehbp1l1, Sorl1, Adcyap1r1, Anxa2, Wdr44, Rabgef1, Garre1,
Daam1, Rnf41, Rcc2, Rock2, Depdc5, Cimap3, Tbc1d21, Sytl3, Eps8, Coro1c, Cse1l, Fmnl2, Nsf, Pak2, Acap2, Sytl1, Nckap1, Pih1d2, Rabgap1, Srgap2, Strip1, Nutf2, Mlph, Cdc42bpb, Fmnl1,
Micall1, Rims4, Ankrd27, Inf2, Pde6d, Lrrk2, Arhgef16, Rapgef6, Rab29, Nxt1, Myrip, Sytl2, Myo1c, Tbc1d30, Npc1l1, Trip11, Pkn2, Ect2, Rap1gap, Vps4a

Identifier: GO:0051020
Parent terms: is a enzyme binding
Child terms with annotated genes: small GTPase binding (302)
